Pathway: Cerivastatin Action Pathway
Species: Mus musculus
Database: PathWhiz, Enrichment Map gene sets
Identifier: PW000271
Note: members projected from human orthologs

Genes (21):
Fdft1, Nsdhl, Mvk, Acat2, Hsd17b7, Soat1, Ggps1, Lss, Pmvk, Hmgcr, Sqle, Idi1, Fdps, Ebp, Dhcr24, Lipa, Tm7sf2, Sc5d, Mvd, Msmo1, Cyp51
